Transcription factor: ZNF148 (zinc finger protein 148)
Species: Homo sapiens
Database: ChEA3 tissue library, hematopoietic
Content: genes co-expressed with the factor in samples of this tissue

Co-expressed genes (300):
SEPTIN14P21, KIR2DL4, NANOGP6, RP11-277P12.6, RP11-583F24.4, IGBP1P3, RP11-466G12.2, AC083822.2, UHRF2P1, CKAP2P1, SEPSECS, SIRPG, SEPTIN14P2, AP000568.2, SRSF3, GLT8D2, ZNF318, RP4-733B9.1, ARAP2, ARSLP1, CEP15, AFG3L2P1, RP11-183C12.1, KLRC2, SLC68A1,
CNOT7, RP11-314A20.1, DDHD2, FAHD2CP, CRBN, KIF2B, SAP30BP, PSMC1P5, MTF1, KLRC4-KLRK1, RMP64, ZNF587, ZNF449, RPS29P22, USP32P2, AC004987.9, RPF1, STAMBPL1, RP11-760D2.4, GPR153, KLRC3, GRPEL1, NFATC2, CTSW, OR4F13P,
POU3F2, IER3IP1, RP11-340I6.4, RP11-763B22.3, HSPE1P27, CIT, SLF1, LACTB, ITGAX, TMEM50B, TMEM108, IQCB1, C11orf65, CNIH4, UTP23, GORAB, SRP68P1, HMGN1P26, VDAC2P2, PLEKHF2, RP11-108M9.5, RP11-318G8.2, BPIFB2, SNX1, LILRA4,
RP11-76E17.1, EPG5, SPIB, ADH6, LMCD1, ODAD1, FOXH1, TGS1, MARK2P17, TSLIG3B, RP11-665E10.1, MAP7D3, PUS10, DCUN1D1, AC073063.10, CSNK1G1, IFIT2, NAA25, FRMD8, USP28, BCLAF1P2, HRH4, RPS6P21, AC004938.5, SLC39A10,
SEMA3A, PHB1P20, PABPC3, ZNF138, PSG9, ANG, TUBB4BP4, ARL6IP6, MR1, AC019178.2, IFIH1, CDC40, SMDT1, RPS11P1, TPGS2, RPL35AP19, RP11-397J20.1, USP9Y, SRP68P2, CACYBPP2, PIK3CB, SIRT2, PSEN2, SPDYE14, RAB39B,
BCL2L11, PCNX2, TUBE1, AMYP1, CTD-2179L22.1, RPS29P6, RFPL3S, RNASE6, TAB1, KANSL1, PMAIP1, PPP1CB, SVIP, CTA-268H5.9, SCGB1D1, RP11-115C21.4, RP11-137N23.1, SLC25A34, CTD-2583A14.11, TTC8, RBM34, AKAP9, RAB8A, PGBD3, CEP350,
ARMCX6, MYD88, FAR2P3, AC074367.1, PIERCE2, GAPDHP75, APOL2, RP11-361F15.5, PSMA6P2, RPL6P12, KDM7A, POLR2K, RPL35P8, MMGT1, PCNPP2, RP11-25I15.1, RP11-356C4.6, YWHAZP6, CACYBP, HACD2, RP11-680E19.1, RP11-364B6.2, KLHDC1, RP11-407P15.1, IMMP1LP1,
EPGN, SNX25, GUF1, ZNF276, KIR3DL3, SLC6A12, RPS3AP6, TPST2, GOLIM4, SRP68, IPO5P1, RNF223, B3GNT7, HSPD1P18, AC108059.2, RPL26P3, RP11-82O2.2, PPM1D, SLC9A9, RERG, AC005154.8, MYLK2, MRPL52, ZNF835, USP6NL,
RP11-548N1.1, VRK3, CHMP4A, VPS36, ZNF250, IK, CTB-20D2.1, GRM6, CYP1A1, DMBT1L1, BCLAF1P1, ADGB, SHE, RRN3P1, POP5, RP11-182E14.1, RP11-49K24.6, BMS1P16, RP5-908D6.1, MPC2, RP4-641G12.4, ARID4B, INTS6, RP11-369K16.1, RP3-423B22.5,
AC090960.1, GAPDHP1, MIS18BP1, GBP4, HMGB1P28, TTC38, UBQLNL, EIF1P1, AEN, C2orf68, HLCS, RP11-729L2.2, KYAT1, AMIGO3, CTD-2561J22.1, RP11-175B9.3, RP11-353H3.1, RALGAPB, ELOCP19, NUDT14, ZG16, RRN3P2, CDHR2, HSPA8P5, UPF3A,
CRIPTOP7, UBXN2B, ITFG1, ARHGAP1, RP11-123C5.5, COA1, BROX, OSBPL11, ATP5MC2P3, RP11-23E10.4, RP11-488L18.1, CEMIP2, NFE2L3, KLK7, FAM76A, SLC48A1, RP11-201O14.2, SYT11, DNAJC25, SLC8A3, GBP7, MYOF, MTND1P6, HNRNPKP4, NFIA,
WDR7, CD5, GAPDHP27, RP11-325L12.5, RP3-340H11.2, SH3GL1P1, PABPC1P1, RP11-627K11.1, RP11-163G10.2, CEP95, RP11-726G1.1, SMCHD1, FXN, DRC5, TRAPPC2B, RNF13, RP11-1365D11.1, CYCSP23, GAPDHP73, RPL23AP53, PRMT9, PMS2P3, APPL2, ZNF546, MIIP
